Organism: Homo sapiens
Source: miEAA, GO Annotations indirect mature

microRNAs (318):
hsa-miR-1-3p, hsa-miR-100-5p, hsa-miR-10a-5p, hsa-miR-1179, hsa-miR-1185-5p, hsa-miR-1199-5p, hsa-miR-122-5p, hsa-miR-1224-3p, hsa-miR-1228-3p, hsa-miR-1247-3p, hsa-miR-1252-5p, hsa-miR-125a-3p, hsa-miR-125b-5p, hsa-miR-126-3p, hsa-miR-1260a, hsa-miR-1260b, hsa-miR-1265, hsa-miR-1273h-5p, hsa-miR-1276, hsa-miR-1277-5p, hsa-miR-1281, hsa-miR-129-5p, hsa-miR-1290, hsa-miR-1295b-5p, hsa-miR-1304-3p,
hsa-miR-130b-5p, hsa-miR-1321, hsa-miR-1324, hsa-miR-136-5p, hsa-miR-142-3p, hsa-miR-1470, hsa-miR-148a-5p, hsa-miR-148b-5p, hsa-miR-149-3p, hsa-miR-1827, hsa-miR-190a-3p, hsa-miR-1910-3p, hsa-miR-1912-3p, hsa-miR-192-3p, hsa-miR-192-5p, hsa-miR-196b-3p, hsa-miR-197-3p, hsa-miR-203b-3p, hsa-miR-204-3p, hsa-miR-204-5p, hsa-miR-21-5p, hsa-miR-2116-3p, hsa-miR-216a-5p, hsa-miR-216b-5p, hsa-miR-218-5p,
hsa-miR-223-5p, hsa-miR-2355-5p, hsa-miR-23a-5p, hsa-miR-23b-5p, hsa-miR-24-3p, hsa-miR-2467-3p, hsa-miR-26b-5p, hsa-miR-297, hsa-miR-302a-5p, hsa-miR-30b-3p, hsa-miR-30c-1-3p, hsa-miR-30c-2-3p, hsa-miR-3122, hsa-miR-3123, hsa-miR-3130-5p, hsa-miR-3133, hsa-miR-3148, hsa-miR-3154, hsa-miR-3155a, hsa-miR-3155b, hsa-miR-3159, hsa-miR-3160-5p, hsa-miR-3163, hsa-miR-3177-5p, hsa-miR-3180-5p,
hsa-miR-3183, hsa-miR-3184-3p, hsa-miR-3185, hsa-miR-3187-3p, hsa-miR-3190-3p, hsa-miR-3192-5p, hsa-miR-329-3p, hsa-miR-335-5p, hsa-miR-34b-3p, hsa-miR-3611, hsa-miR-3612, hsa-miR-3614-3p, hsa-miR-3614-5p, hsa-miR-362-3p, hsa-miR-363-5p, hsa-miR-3663-5p, hsa-miR-3665, hsa-miR-3672, hsa-miR-3679-5p, hsa-miR-3689a-3p, hsa-miR-3689b-3p, hsa-miR-3689c, hsa-miR-3691-3p, hsa-miR-3692-5p, hsa-miR-371a-5p,
hsa-miR-371b-5p, hsa-miR-372-5p, hsa-miR-373-5p, hsa-miR-377-5p, hsa-miR-383-3p, hsa-miR-383-5p, hsa-miR-3913-5p, hsa-miR-3914, hsa-miR-3915, hsa-miR-3922-5p, hsa-miR-3924, hsa-miR-3925-5p, hsa-miR-3928-3p, hsa-miR-3929, hsa-miR-3940-3p, hsa-miR-3940-5p, hsa-miR-3941, hsa-miR-3978, hsa-miR-410-3p, hsa-miR-411-5p, hsa-miR-4252, hsa-miR-4257, hsa-miR-4267, hsa-miR-4284, hsa-miR-4297,
hsa-miR-4303, hsa-miR-4314, hsa-miR-4423-5p, hsa-miR-4433a-3p, hsa-miR-4433b-5p, hsa-miR-4435, hsa-miR-4438, hsa-miR-4445-3p, hsa-miR-4469, hsa-miR-4478, hsa-miR-4482-5p, hsa-miR-4490, hsa-miR-4494, hsa-miR-4499, hsa-miR-4507, hsa-miR-450a-1-3p, hsa-miR-450b-3p, hsa-miR-4511, hsa-miR-4524a-3p, hsa-miR-4524b-3p, hsa-miR-455-3p, hsa-miR-4646-5p, hsa-miR-4649-3p, hsa-miR-4659a-5p, hsa-miR-4659b-5p,
hsa-miR-4667-3p, hsa-miR-4668-5p, hsa-miR-4670-5p, hsa-miR-4680-5p, hsa-miR-4691-5p, hsa-miR-4701-5p, hsa-miR-4710, hsa-miR-4713-3p, hsa-miR-4714-3p, hsa-miR-4716-5p, hsa-miR-4722-5p, hsa-miR-4723-3p, hsa-miR-4728-5p, hsa-miR-4739, hsa-miR-4747-5p, hsa-miR-4753-3p, hsa-miR-4753-5p, hsa-miR-4755-3p, hsa-miR-4756-5p, hsa-miR-4761-5p, hsa-miR-4762-3p, hsa-miR-4766-5p, hsa-miR-4768-3p, hsa-miR-4768-5p, hsa-miR-4769-3p,
hsa-miR-4772-3p, hsa-miR-4776-3p, hsa-miR-4778-3p, hsa-miR-4779, hsa-miR-4781-3p, hsa-miR-4786-3p, hsa-miR-4797-5p, hsa-miR-483-3p, hsa-miR-484, hsa-miR-485-5p, hsa-miR-495-5p, hsa-miR-499b-5p, hsa-miR-500a-5p, hsa-miR-501-5p, hsa-miR-5010-3p, hsa-miR-5011-5p, hsa-miR-511-3p, hsa-miR-514a-3p, hsa-miR-514b-3p, hsa-miR-515-5p, hsa-miR-5189-3p, hsa-miR-5196-3p, hsa-miR-5196-5p, hsa-miR-519d-5p, hsa-miR-519e-5p,
hsa-miR-520a-5p, hsa-miR-525-5p, hsa-miR-532-3p, hsa-miR-548al, hsa-miR-548c-3p, hsa-miR-548s, hsa-miR-5580-3p, hsa-miR-5581-5p, hsa-miR-5589-3p, hsa-miR-5590-5p, hsa-miR-567, hsa-miR-5693, hsa-miR-5699-5p, hsa-miR-574-5p, hsa-miR-583, hsa-miR-588, hsa-miR-603, hsa-miR-6071, hsa-miR-6074, hsa-miR-6077, hsa-miR-6086, hsa-miR-6124, hsa-miR-6131, hsa-miR-616-5p, hsa-miR-619-5p,
hsa-miR-626, hsa-miR-635, hsa-miR-638, hsa-miR-645, hsa-miR-6499-3p, hsa-miR-650, hsa-miR-6500-3p, hsa-miR-6501-5p, hsa-miR-6502-3p, hsa-miR-6506-5p, hsa-miR-6511a-5p, hsa-miR-6513-5p, hsa-miR-6515-3p, hsa-miR-6516-5p, hsa-miR-657, hsa-miR-665, hsa-miR-670-3p, hsa-miR-671-5p, hsa-miR-6732-5p, hsa-miR-6745, hsa-miR-6746-5p, hsa-miR-6747-5p, hsa-miR-6749-3p, hsa-miR-6751-3p, hsa-miR-6752-5p,
hsa-miR-6768-3p, hsa-miR-6769b-3p, hsa-miR-6770-5p, hsa-miR-6771-3p, hsa-miR-6771-5p, hsa-miR-6773-3p, hsa-miR-6774-5p, hsa-miR-6778-3p, hsa-miR-6779-5p, hsa-miR-6780a-5p, hsa-miR-6785-5p, hsa-miR-6788-5p, hsa-miR-6792-3p, hsa-miR-6795-3p, hsa-miR-6799-5p, hsa-miR-6800-3p, hsa-miR-6804-5p, hsa-miR-6806-5p, hsa-miR-6807-5p, hsa-miR-6808-5p, hsa-miR-6814-5p, hsa-miR-6817-3p, hsa-miR-6823-5p, hsa-miR-6826-3p, hsa-miR-6828-3p,
hsa-miR-6832-5p, hsa-miR-6833-3p, hsa-miR-6839-3p, hsa-miR-6840-3p, hsa-miR-6842-5p, hsa-miR-6843-3p, hsa-miR-6848-3p, hsa-miR-6849-3p, hsa-miR-6858-3p, hsa-miR-6864-3p, hsa-miR-6867-5p, hsa-miR-6873-3p, hsa-miR-6874-3p, hsa-miR-6875-3p, hsa-miR-6876-3p, hsa-miR-6879-3p, hsa-miR-6883-5p, hsa-miR-6884-5p, hsa-miR-6887-3p, hsa-miR-6889-3p, hsa-miR-6890-3p, hsa-miR-6893-5p, hsa-miR-7-5p, hsa-miR-7106-5p, hsa-miR-7110-3p,
hsa-miR-7110-5p, hsa-miR-7151-3p, hsa-miR-7158-3p, hsa-miR-7160-5p, hsa-miR-744-3p, hsa-miR-7515, hsa-miR-765, hsa-miR-769-3p, hsa-miR-7977, hsa-miR-8055, hsa-miR-8485, hsa-miR-873-5p, hsa-miR-887-5p, hsa-miR-890, hsa-miR-892c-5p, hsa-miR-9-5p, hsa-miR-93-3p, hsa-miR-940

microRNA set: monoatomic cation transmembrane transport (GO:0098655)
